MP_SHORTENED_PR_INTERVAL
Mus musculus, MSigDB 2026.2.Mm, Mammalian Phenotype Ontology

decrease in the length of time between the beginning of atrial depolarization and the beginning of ventricular depolarization, measured by the interval from the beginning of the P wave to the beginning of the QRS complex

Exact source: MP:0010511

Members (30):
- Hnrnpa1 (heterogeneous nuclear ribonucleoprotein A1)
- Gnl1 (guanine nucleotide binding protein-like 1)
- Gpalpp1 (GPALPP motifs containing 1)
- Gpr150 (G protein-coupled receptor 150)
- Cldn19 (claudin 19)
- Thg1l (tRNA-histidine guanylyltransferase 1-like (S. cerevisiae))
- Cct8l1 (chaperonin containing TCP1 subunit 8-like 1)
- Prkag2 (protein kinase, AMP-activated, gamma 2 non-catalytic subunit)
- Gipc3 (GIPC PDZ domain containing family, member 3)
- Kel (Kell metallo-endopeptidase)
- Cyp4b1 (cytochrome P450, family 4, subfamily b, polypeptide 1)
- Eri2 (exoribonuclease 2)
- Fnip1 (folliculin interacting protein 1)
- Zdhhc5 (zinc finger, DHHC domain containing 5)
- Tbx3 (T-box 3)
- Scn5a (sodium channel, voltage-gated, type V, alpha)
- Elovl5 (ELOVL fatty acid elongase 5)
- Sorbs2 (sorbin and SH3 domain containing 2)
- Gpbp1 (GC-rich promoter binding protein 1)
- Mtmr6 (myotubularin related protein 6)
- Cldn12 (claudin 12)
- Tspan12 (tetraspanin 12)
- Tmem256 (transmembrane protein 256)
- Mybpc3 (myosin binding protein C, cardiac)
- Gjd3 (gap junction protein, delta 3)
- Mrgprd (MAS-related GPR, member D)
- Sox8 (SRY (sex determining region Y)-box 8)
- Limd1 (LIM domains containing 1)
- Dnaaf1 (dynein, axonemal assembly factor 1)
- Elmod1 (ELMO/CED-12 domain containing 1)
